# Lung disease

Organism: Homo sapiens
Source: miEAA, MNDR precursor

microRNAs (497):
hsa-mir-622, hsa-mir-583, hsa-mir-103b-1, hsa-mir-591, hsa-mir-15a, hsa-mir-378e, hsa-let-7f-1, hsa-mir-550a-3, hsa-mir-1322, hsa-mir-376a-2, hsa-mir-30e, hsa-mir-1180, hsa-mir-548d-1, hsa-mir-376a-1, hsa-mir-1285-2, hsa-mir-200a, hsa-mir-320b-1, hsa-mir-1297, hsa-mir-195, hsa-mir-3130-1, hsa-mir-512-2, hsa-mir-183, hsa-mir-629, hsa-mir-663b, hsa-mir-302d,
hsa-mir-138-2, hsa-let-7c, hsa-mir-655, hsa-mir-7-3, hsa-mir-339, hsa-mir-342, hsa-mir-92a-2, hsa-mir-224, hsa-mir-1258, hsa-mir-561, hsa-mir-526b, hsa-mir-378i, hsa-mir-103b-2, hsa-mir-1233-2, hsa-mir-718, hsa-mir-1471, hsa-mir-518c, hsa-mir-552, hsa-mir-1266, hsa-mir-548a-1, hsa-mir-425, hsa-mir-196a-1, hsa-mir-24-2, hsa-mir-128-2, hsa-mir-489,
hsa-mir-500a, hsa-mir-520h, hsa-mir-192, hsa-mir-605, hsa-mir-92b, hsa-mir-454, hsa-mir-125a, hsa-mir-658, hsa-mir-493, hsa-mir-1323, hsa-mir-1275, hsa-mir-20a, hsa-mir-379, hsa-mir-516a-2, hsa-mir-16-2, hsa-mir-130a, hsa-mir-551a, hsa-mir-431, hsa-mir-638, hsa-mir-373, hsa-mir-1179, hsa-mir-24-1, hsa-mir-103a-1, hsa-mir-508, hsa-mir-550a-2,
hsa-mir-122, hsa-mir-21, hsa-mir-338, hsa-mir-302f, hsa-mir-129-2, hsa-mir-1301, hsa-mir-127, hsa-mir-514a-2, hsa-mir-7-1, hsa-mir-99b, hsa-mir-515-1, hsa-mir-26a-2, hsa-mir-29b-2, hsa-mir-1302-8, hsa-mir-769, hsa-mir-497, hsa-mir-525, hsa-mir-181b-2, hsa-mir-941-3, hsa-mir-1260a, hsa-mir-187, hsa-mir-873, hsa-mir-874, hsa-mir-505, hsa-let-7a-1,
hsa-mir-18a, hsa-mir-433, hsa-mir-181c, hsa-mir-502, hsa-mir-517c, hsa-mir-10a, hsa-mir-98, hsa-mir-221, hsa-mir-34b, hsa-mir-652, hsa-mir-323a, hsa-mir-492, hsa-mir-451b, hsa-mir-381, hsa-mir-296, hsa-mir-520b, hsa-mir-196a-2, hsa-mir-1286, hsa-mir-376c, hsa-mir-526a-1, hsa-mir-223, hsa-mir-302c, hsa-mir-518f, hsa-mir-19b-1, hsa-mir-105-1,
hsa-mir-378g, hsa-mir-1256, hsa-mir-182, hsa-mir-105-2, hsa-mir-197, hsa-mir-208a, hsa-mir-1-1, hsa-mir-320d-1, hsa-mir-506, hsa-mir-1302-4, hsa-mir-422a, hsa-mir-548c, hsa-mir-1285-1, hsa-mir-539, hsa-mir-532, hsa-mir-4306, hsa-mir-155, hsa-mir-450a-1, hsa-mir-524, hsa-mir-382, hsa-mir-424, hsa-mir-23b, hsa-mir-3179-3, hsa-mir-30c-1, hsa-mir-194-1,
hsa-mir-1302-3, hsa-mir-1236, hsa-mir-448, hsa-mir-567, hsa-mir-1296, hsa-mir-218-1, hsa-mir-17, hsa-mir-378c, hsa-mir-378f, hsa-mir-516b-1, hsa-mir-627, hsa-mir-377, hsa-mir-503, hsa-mir-16-1, hsa-mir-1302-2, hsa-mir-135a-1, hsa-mir-371a, hsa-mir-3148, hsa-mir-301a, hsa-mir-143, hsa-mir-202, hsa-mir-636, hsa-mir-1293, hsa-mir-193a, hsa-mir-513a-2,
hsa-mir-129-1, hsa-mir-378d-1, hsa-mir-499a, hsa-mir-601, hsa-mir-31, hsa-mir-455, hsa-mir-516b-2, hsa-mir-3179-1, hsa-mir-32, hsa-mir-99a, hsa-mir-95, hsa-mir-423, hsa-mir-222, hsa-mir-217, hsa-mir-1302-5, hsa-mir-504, hsa-mir-200c, hsa-mir-411, hsa-mir-199b, hsa-mir-452, hsa-mir-596, hsa-mir-1233-1, hsa-mir-550a-1, hsa-mir-329-2, hsa-mir-10b,
hsa-mir-542, hsa-mir-574, hsa-mir-519a-2, hsa-mir-519a-1, hsa-mir-186, hsa-mir-320d-2, hsa-mir-1246, hsa-mir-27b, hsa-mir-589, hsa-mir-133a-2, hsa-mir-513b, hsa-mir-194-2, hsa-mir-128-1, hsa-mir-302b, hsa-mir-130b, hsa-mir-449b, hsa-mir-1245a, hsa-mir-383, hsa-mir-361, hsa-mir-378d-2, hsa-mir-1302-6, hsa-mir-15b, hsa-mir-488, hsa-mir-331, hsa-mir-941-1,
hsa-mir-299, hsa-mir-2110, hsa-mir-518e, hsa-mir-29a, hsa-mir-570, hsa-mir-520e, hsa-mir-204, hsa-mir-181d, hsa-mir-139, hsa-mir-483, hsa-mir-661, hsa-mir-132, hsa-mir-33a, hsa-mir-320c-1, hsa-mir-33b, hsa-mir-515-2, hsa-mir-301b, hsa-mir-2861, hsa-mir-215, hsa-mir-520g, hsa-mir-637, hsa-mir-545, hsa-mir-181a-1, hsa-mir-590, hsa-mir-205,
hsa-mir-598, hsa-mir-499b, hsa-mir-625, hsa-mir-671, hsa-mir-191, hsa-mir-1915, hsa-mir-522, hsa-mir-520c, hsa-mir-1227, hsa-mir-572, hsa-mir-548a-3, hsa-mir-367, hsa-mir-210, hsa-mir-148a, hsa-mir-1909, hsa-let-7i, hsa-mir-330, hsa-mir-633, hsa-mir-365a, hsa-mir-181b-1, hsa-mir-1303, hsa-mir-944, hsa-mir-599, hsa-mir-600, hsa-mir-22,
hsa-mir-935, hsa-mir-766, hsa-mir-510, hsa-mir-138-1, hsa-mir-410, hsa-mir-152, hsa-mir-384, hsa-mir-92a-1, hsa-mir-1469, hsa-mir-30c-2, hsa-mir-450b, hsa-mir-933, hsa-mir-491, hsa-mir-4257, hsa-mir-548b, hsa-mir-501, hsa-mir-323b, hsa-mir-619, hsa-mir-103a-2, hsa-mir-101-2, hsa-mir-26a-1, hsa-mir-520d, hsa-mir-370, hsa-mir-374a, hsa-mir-126,
hsa-mir-141, hsa-mir-135b, hsa-mir-199a-1, hsa-mir-519d, hsa-mir-101-1, hsa-mir-3940, hsa-mir-509-3, hsa-mir-324, hsa-mir-450a-2, hsa-mir-372, hsa-mir-1207, hsa-mir-363, hsa-mir-711, hsa-mir-521-2, hsa-mir-616, hsa-mir-106b, hsa-mir-584, hsa-let-7d, hsa-mir-26b, hsa-let-7a-3, hsa-mir-337, hsa-mir-938, hsa-mir-885, hsa-let-7b, hsa-mir-140,
hsa-mir-1305, hsa-mir-9-2, hsa-mir-1183, hsa-mir-518a-2, hsa-mir-642b, hsa-mir-758, hsa-mir-1245b, hsa-mir-521-1, hsa-mir-378a, hsa-mir-199a-2, hsa-mir-654, hsa-mir-942, hsa-mir-519c, hsa-mir-1181, hsa-mir-3151, hsa-mir-550b-1, hsa-mir-190b, hsa-mir-519b, hsa-mir-34c, hsa-mir-145, hsa-mir-550b-2, hsa-mir-133a-1, hsa-let-7g, hsa-mir-320e, hsa-mir-328,
hsa-mir-30a, hsa-mir-520a, hsa-mir-1302-7, hsa-mir-25, hsa-mir-548d-2, hsa-mir-490, hsa-mir-34a, hsa-mir-100, hsa-mir-513c, hsa-mir-93, hsa-mir-185, hsa-mir-29b-1, hsa-mir-593, hsa-mir-1228, hsa-mir-153-2, hsa-mir-200b, hsa-mir-346, hsa-mir-136, hsa-mir-190a, hsa-mir-142, hsa-mir-500b, hsa-mir-29c, hsa-mir-544b, hsa-let-7e, hsa-mir-378h,
hsa-mir-409, hsa-mir-509-1, hsa-mir-615, hsa-mir-520f, hsa-mir-106a, hsa-mir-376b, hsa-mir-150, hsa-mir-375, hsa-mir-134, hsa-mir-124-1, hsa-mir-18b, hsa-mir-218-2, hsa-mir-27a, hsa-mir-124-2, hsa-mir-2355, hsa-mir-1231, hsa-mir-144, hsa-mir-19b-2, hsa-mir-514a-1, hsa-mir-495, hsa-mir-449c, hsa-mir-216b, hsa-mir-148b, hsa-mir-1273c, hsa-mir-216a,
hsa-mir-28, hsa-mir-154, hsa-mir-212, hsa-mir-1290, hsa-mir-675, hsa-mir-512-1, hsa-mir-302e, hsa-mir-125b-1, hsa-mir-1271, hsa-mir-744, hsa-mir-181a-2, hsa-mir-211, hsa-mir-340, hsa-mir-518a-1, hsa-mir-1302-1, hsa-mir-374b, hsa-mir-614, hsa-mir-1287, hsa-mir-124-3, hsa-mir-135a-2, hsa-mir-668, hsa-mir-513a-1, hsa-mir-577, hsa-mir-523, hsa-mir-151b,
hsa-mir-641, hsa-mir-1202, hsa-mir-365b, hsa-mir-517a, hsa-mir-208b, hsa-mir-345, hsa-mir-527, hsa-mir-1249, hsa-mir-320b-2, hsa-mir-149, hsa-mir-569, hsa-mir-485, hsa-mir-23a, hsa-mir-3179-2, hsa-mir-96, hsa-mir-335, hsa-mir-3186, hsa-mir-193b, hsa-mir-3130-2, hsa-mir-30d, hsa-mir-662, hsa-mir-941-4, hsa-mir-708, hsa-mir-624, hsa-mir-153-1,
hsa-mir-151a, hsa-mir-30b, hsa-mir-516a-1, hsa-mir-188, hsa-mir-362, hsa-mir-369, hsa-mir-432, hsa-mir-146b, hsa-mir-20b, hsa-mir-1224, hsa-let-7f-2, hsa-mir-767, hsa-mir-3196, hsa-mir-526a-2, hsa-mir-1827, hsa-mir-660, hsa-mir-1299, hsa-mir-378b, hsa-mir-509-2, hsa-mir-1247, hsa-mir-196b, hsa-mir-19a, hsa-mir-659, hsa-mir-302a, hsa-mir-214,
hsa-mir-125b-2, hsa-mir-487b, hsa-mir-514a-3, hsa-mir-1-2, hsa-mir-9-3, hsa-mir-146a, hsa-mir-1229, hsa-mir-628, hsa-mir-329-1, hsa-mir-9-1, hsa-mir-582, hsa-mir-642a, hsa-mir-1234, hsa-mir-519e, hsa-mir-548a-2, hsa-mir-511, hsa-let-7a-2, hsa-mir-494, hsa-mir-487a, hsa-mir-325, hsa-mir-320c-2, hsa-mir-7-2
